GO term: Golgi vesicle transport
Species: Mus musculus
Database: Gene Ontology annotations
Description: The directed movement of substances into, out of or within the Golgi apparatus, mediated by vesicles.
Identifier: GO:0048193
Parent terms: is a vesicle-mediated transport
Child terms with annotated genes: endoplasmic reticulum to Golgi vesicle-mediated transport (118); retrograde vesicle-mediated transport, Golgi to endoplasmic reticulum (50); intra-Golgi vesicle-mediated transport (31); post-Golgi vesicle-mediated transport (112); early endosome to Golgi transport (14); late endosome to Golgi transport (6); COPI-coated vesicle budding (6); Golgi vesicle budding (8); Golgi vesicle fusion to target membrane (2); vesicle fusion with Golgi apparatus (10); recycling endosome to Golgi transport (2)
Aspect: biological process
Evidence codes: IBA biological aspect of ancestor; IC inferred by curator; IDA direct assay; IEA electronic annotation; IEP expression pattern; IMP mutant phenotype; ISO sequence orthology; ISS sequence or structural similarity

Genes annotated directly (14):
- Vps51 (VPS51 GARP complex subunit): involved in, IBA
- Spire1 (spire type actin nucleation factor 1): acts upstream of or within, IDA PMID:11747823 | involved in, IBA
- Golga5 (golgin A5): involved in, ISS; IEA; ISO
- Vps41 (VPS41 HOPS complex subunit): involved in, ISO
- Tmed10 (transmembrane p24 trafficking protein 10): involved in, IEP PMID:17101722
- Spire2 (spire type actin nucleation factor 2): involved in, IBA
- Dipk2a (divergent protein kinase domain 2A): acts upstream of or within, IC (occurs in tooth mesenchyme) PMID:19587158
- Rab31 (RAB31, member RAS oncogene family): involved in, ISO; IEA
- Cyth3 (cytohesin 3): involved in, ISS; IEA; ISO
- Naglu (alpha-N-acetylglucosaminidase (Sanfilippo disease IIIB)): acts upstream of or within, IMP PMID:21037080
- Prkd1 (protein kinase D1): involved in, IMP PMID:11239398
- Arcn1 (archain 1): acts upstream of or within, IMP (occurs in melanocyte) PMID:20502676
- Golga4 (golgin A4): involved in, IBA
- Arl1 (ADP-ribosylation factor-like 1): involved in, ISO

Genes annotated directly: involved in, IEA (10):
Trappc3l, Trappc5, Trappc3, Trappc6b, Uso1, Trappc10, Stx6, Trappc6a, Vamp7, Ccdc91

Further genes annotated to more specific terms (271):
Prepl, Igf2r, Snx3, Nkd2, Uvrag, Laptm5, Trappc8, Rab11a, Copg1, Whamm, Nrbp1, Ykt6, Atp9a, Cog2, Arl3, Llgl2, Vapb, Gga1, Sec22c, Rab4b, Vcp, Golph3, Yif1b, Ankfy1, Amn,
Sar1b, Sec24a, Spast, Cog4, Exoc8, Rer1, Yipf7, Ap1g1, Trappc13, Myo18a, Kdelr1, Tfg, Gltp, Exoc6, Steep1, Sys1, Arfgef2, Tbc1d20, Snx1, Ccdc22, Trappc1, Vamp2, Golt1a, Exoc1, Psmd14,
Sgsm2, Rp2, Ap1m1, Bnip1, Optn, Kdelr2, Rab26, Lman1l, Rab13, Lmf1, Rabif, Cd81, Golga7, Lman2l, Sec24b, Arf1, Lrrk2, Trappc12, Rabep1, Stx17, Cttn, Vps29, Commd1, Golph3l, Preb,
Cog7, Dop1b, Myo5a, Cln3, Eps15, Arl8b, Rab8a, Sec22b, Bet1, Bicd2, Ap3s1, Copa, Arfgap3, Sec23b, Rab11fip3, Sorcs1, Kif13a, Rufy1, Ywhae, Vamp5, Vapa, Ergic3, Sec24d, Bbs1, Vti1a,
Rab6a, Prkci, Rab1a, Klhl12, Trappc9, Sar1a, Sorl1, Tmem115, Rab7b, Sec16b, Htt, Arfrp1, Yipf4, Klhl20, Yipf6, Rab6b, Use1, Stx5a, Akt1, Bcap31, Tex261, Dop1a, Snx8, Mon2, Scfd1,
Pef1, Wdr44, Golt1b, Mia3, Stxbp5l, Coro7, Dnm2, Exoc2, Sec23a, Trappc2l, Vamp3, Plcb3, Ap3s2, Ap4m1, Bbs2, Vps35l, Vti1b, Arf3, Cnih4, Tmed7, Kdelr3, Mapk15, Ap3m1, Ap1ar, Copz1,
Gcc2, Ap5z1, Rnf115, Steap2, Ap3m2, Llgl1, Rangrf, Scyl1, M6pr, Snx12, Trappc2, Ier3ip1, Mppe1, Gbf1, Bcap29, Atp9b, Mia2, Tmed2, Gosr2, Exoc4, Erp29, Trappc11, Cope, Yipf5, Ank1,
Arf5, Ap1m2, Lamp1, Ergic1, Sec31a, Tmed11, Rab10, Pdcd6, Sec22a, Phaf1, Ehd3, Slc30a6, Tmed5, Aldh7a1, Copb1, Gga3, Tg, Arfgap2, Rab14, Plpp3, Trip11, Krt18, Rint1, Gak, Surf4,
Sptbn1, Cux1, Myo1b, Ccdc93, Arf4, Blzf1, Tm9sf4, Gdi1, Gosr1, Nsf, Rab34, Gabarapl2, Tmed9, Cideb, Bltp3b, Lpar1, Ap3d1, Cog1, Tmf1, Ap2m1, Rbsn, Sort1, Rab33b, Stx18, Cemip,
Hyou1, Vamp4, Cog5, Armh3, Zw10, Tmed6, Copb2, Golga2, Trappc4, Tmed4, Wipi1, Copg2, Ergic2, Macf1, Sec13, Scap, Pitpnb, Tbc1d14, Rabggta, Lman1, Ank3, Chic2, Stxbp5, Tmed1, Cog6,
Sec31b, Cog3, Lman2, Cog8, Gga2, Cul3, Nbas, Creb3l2, Sec16a, Cep19, Rab43, Nbea, Exoc6b, Copz2, Sec24c, Kif1c, Yif1a, Acbd3, Kif16b, Rab1b, Tmed3
